Compound: WAY-603055
Species: Homo sapiens
Database: Probes & Drugs

Targets (6):
- TGR: biochemical pActivity 4.35
- NPC1 (NPC intracellular cholesterol transporter 1): biochemical pActivity 5.45
- RORC (RAR related orphan receptor C): biochemical pActivity 4.7
- FTL (ferritin light chain): biochemical pActivity 4.55
- RAB9A (RAB9A, member RAS oncogene family): biochemical pActivity 5.35
- ALDH1A1 (aldehyde dehydrogenase 1 family member A1): biochemical pActivity 4.55
